Organism: Danio rerio
Source: FishEnrichr library GO Molecular Function 2018
Set type: genes annotated to a Gene Ontology molecular function

Genes (10):
- p4ha1a (prolyl 4-hydroxylase, alpha polypeptide I a)
- p4ha1b (prolyl 4-hydroxylase, alpha polypeptide I b)
- p4ha2 (procollagen-proline, 2-oxoglutarate 4-dioxygenase (proline 4-hydroxylase), alpha polypeptide 2)
- p4ha3 (prolyl 4-hydroxylase, alpha polypeptide III)
- p4hb (prolyl 4-hydroxylase, beta polypeptide)
- p4htma (prolyl 4-hydroxylase, transmembrane a)
- p4htmb (prolyl 4-hydroxylase, transmembrane b)
- pdia2 (protein disulfide isomerase family A, member 2)
- zgc:136472 (zgc:136472)
- zgc:152670 (zgc:152670)

Gene set: peptidyl-proline 4-dioxygenase activity (GO:0031545)
